Organism: Homo sapiens
Source: Human Phenotype Ontology gene annotations

Genes with this phenotype in their diseases (3):
- EXT1 (exostosin glycosyltransferase 1): Trichorhinophalangeal syndrome type 2 (ORPHA:502, very frequent)
- RAD21 (RAD21 cohesin complex component): Trichorhinophalangeal syndrome type 2 (ORPHA:502, very frequent)
- TRPS1 (transcriptional repressor GATA binding 1): Trichorhinophalangeal syndrome type 2 (ORPHA:502, very frequent)

Phenotype: Multiple long-bone exostoses
Multiple exostoses originating in long bones.
Identifier: HP:0005039
Synonyms: Multiple exostoses of long tubular bones
Parent terms: is a Multiple exostoses
